Organism: Homo sapiens
Source: Harmonizome dataset Reactome Pathways 2024
Set type: pathway
Association: protein-pathway associations from curated pathways
Measurement: association by literature curation

Genes (43):
- STAT5A (signal transducer and activator of transcription 5A)
- LYN (LYN proto-oncogene, Src family tyrosine kinase)
- GRB2 (growth factor receptor bound protein 2)
- KITLG (KIT ligand)
- STAT5B (signal transducer and activator of transcription 5B)
- FER (FER tyrosine kinase)
- HRAS (HRas proto-oncogene, GTPase)
- SOS1 (SOS Ras/Rac guanine nucleotide exchange factor 1)
- NRAS (NRAS proto-oncogene, GTPase)
- JAK2 (Janus kinase 2)
- LCK (LCK proto-oncogene, Src family tyrosine kinase)
- KRAS (KRas proto-oncogene, GTPase)
- YES1 (YES proto-oncogene 1, Src family tyrosine kinase)
- PTPN6 (protein tyrosine phosphatase non-receptor type 6)
- FYN (FYN proto-oncogene, Src family tyrosine kinase)
- KIT (KIT proto-oncogene, receptor tyrosine kinase)
- MMP9 (matrix metallopeptidase 9)
- SH2B2 (SH2B adaptor protein 2)
- RAC1 (Rac family small GTPase 1)
- SRC (SRC proto-oncogene, non-receptor tyrosine kinase)
- GRB10 (growth factor receptor bound protein 10)
- PIK3R1 (phosphoinositide-3-kinase regulatory subunit 1)
- PTPRU (protein tyrosine phosphatase receptor type U)
- GRAP2 (GRB2 related adaptor protein 2)
- PTPN11 (protein tyrosine phosphatase non-receptor type 11)
- SH2B3 (SH2B adaptor protein 3)
- FES (FES proto-oncogene, tyrosine kinase)
- PRKCA (protein kinase C alpha)
- GRAP (GRB2 related adaptor protein)
- TEC (tec protein tyrosine kinase)
- PIK3R3 (phosphoinositide-3-kinase regulatory subunit 3)
- CMA1 (chymase 1)
- CHEK1 (checkpoint kinase 1)
- VAV1 (vav guanine nucleotide exchange factor 1)
- STAT3 (signal transducer and activator of transcription 3)
- PIK3CA (phosphatidylinositol-4,5-bisphosphate 3-kinase catalytic subunit alpha)
- CBL (Cbl proto-oncogene)
- GAB2 (GRB2 associated binding protein 2)
- GRB7 (growth factor receptor bound protein 7)
- SOCS1 (suppressor of cytokine signaling 1)
- STAT1 (signal transducer and activator of transcription 1)
- PIK3R2 (phosphoinositide-3-kinase regulatory subunit 2)
- SOCS6 (suppressor of cytokine signaling 6)

Gene list: Signaling by SCF-KIT
Link: https://reactome.org/PathwayBrowser/#/R-HSA-1433557
